PMC8346236-NIHMS1724355-supplement-6.xlsx-HBEC Down genes-Tead peaks-Unnamed 6
Homo sapiens, Enrichr library Rummagene signatures

Study: PMC8346236
Set type: gene sets mined from supplementary tables of open-access papers
Resource: https://rummagene.com/

Labelled down (12):
- PITPNM3 (PITPNM family member 3)
- WWC2 (WW and C2 domain containing 2)
- AMOTL2 (angiomotin like 2)
- THBS1 (thrombospondin 1)
- PLOD2 (procollagen-lysine,2-oxoglutarate 5-dioxygenase 2)
- CHAC1 (ChaC glutathione specific gamma-glutamylcyclotransferase 1)
- PLAU (plasminogen activator, urokinase)
- MAB21L4 (mab-21 like 4)
- NUF2 (NUF2 component of NDC80 kinetochore complex)
- RNF39 (ring finger protein 39)
- TGFB3 (transforming growth factor beta 3)
- WNT7B (Wnt family member 7B)
